Gene set: LINC02542
Species: Homo sapiens
Database: Enrichr library lncHUB lncRNA Co-Expression
Set type: genes whose expression correlates most with the named gene across public RNA-seq samples
Resource: https://amp.pharm.mssm.edu/lnchub/

Genes (100):
PAQR9, AMDHD1, PLG, APOB, TAS2R38, HPX, C8B, ANGPTL3, HRG, VPREB3, NR1I3, F12, CALHM1, C8A, IL23R, OR5B21, A1CF, LPXN, SLC22A25, SLC30A10, CCL16, F2, MEF2B, TLR9, ASGR1,
MASP2, CPN2, SERPINA9, AGXT, APOH, SERPIND1, IZUMO4, PRAP1, XYLB, AGMO, TF, APOC2, APOC4-APOC2, F7, BORCS8-MEF2B, C4BPB, SLC2A2, CYP2C9, ZNF705EP, APOC4, MAT1A, OTC, TFR2, SERPINC1, GPR33,
ITIH4, FUOM, MLXIPL, FRRS1, SLC38A3, ZNF511-PRAP1, MAIP1, F13B, ITIH3, GLYCTK, SERPINA10, PXMP2, MOB3A, TAS1R3, CYP2C18, CA5A, AMBP, ABCB4, CPB2, TTC39C, PLA2G12B, HJV, POU2AF1, VTN, A1BG,
IL27, RBP4, PROC, NMS, ANG, SMLR1, ARG1, CLEC17A, SLC38A4, PON1, CFHR2, ALB, MIXL1, SERPINA4, ABCG5, ITIH1, RGS13, CFHR1, HAO1, AKR1C4, C2, ABCG8, APOC3, POU2F2, PIPOX
